Organism: Homo sapiens
Source: TransmiR v3, ChIP-seq

Level 1: binding at a predicted promoter (265):
hsa-mir-6859-2, hsa-mir-151a, hsa-mir-615, hsa-mir-3145, hsa-mir-6797, hsa-mir-6789, hsa-mir-125b-1, hsa-mir-2276, hsa-mir-4444-1, hsa-mir-4435-1, hsa-mir-1260b, hsa-mir-4645, hsa-mir-2110, hsa-mir-4642, hsa-mir-101-1, hsa-mir-1200, hsa-mir-3142, hsa-mir-1234, hsa-mir-639, hsa-mir-8066, hsa-mir-3179-2, hsa-mir-4773-2, hsa-mir-4776-2, hsa-mir-7109, hsa-mir-4652,
hsa-mir-548at, hsa-mir-4785, hsa-mir-3907, hsa-mir-6730, hsa-let-7f-1, hsa-mir-4252, hsa-mir-11401, hsa-mir-4649, hsa-mir-4794, hsa-mir-3921, hsa-mir-548h-2, hsa-mir-1301, hsa-mir-4470, hsa-mir-4516, hsa-mir-211, hsa-mir-1245b, hsa-mir-6504, hsa-mir-5698, hsa-mir-144, hsa-mir-12129, hsa-mir-4688, hsa-mir-941-2, hsa-mir-941-1, hsa-mir-10396b, hsa-mir-4293,
hsa-mir-500a, hsa-mir-10394, hsa-mir-3927, hsa-mir-5583-1, hsa-mir-576, hsa-mir-501, hsa-mir-6772, hsa-mir-4479, hsa-mir-4279, hsa-mir-3649, hsa-mir-125b-2, hsa-mir-146a, hsa-mir-4465, hsa-mir-1227, hsa-mir-7854, hsa-mir-3671, hsa-mir-7-3, hsa-mir-3679, hsa-mir-1255b-2, hsa-mir-4734, hsa-mir-6731, hsa-let-7d, hsa-mir-4754, hsa-mir-1284, hsa-mir-648,
hsa-mir-7846, hsa-mir-4757, hsa-mir-6124, hsa-mir-941-3, hsa-mir-6724-4, hsa-mir-4640, hsa-mir-1255a, hsa-mir-6738, hsa-mir-6762, hsa-mir-3179-3, hsa-mir-101-2, hsa-mir-5590, hsa-mir-3928, hsa-mir-181a-2, hsa-mir-6844, hsa-mir-197, hsa-mir-4668, hsa-mir-4530, hsa-mir-4289, hsa-mir-563, hsa-mir-555, hsa-mir-103b-2, hsa-mir-5693, hsa-mir-548ar, hsa-mir-548s,
hsa-mir-5696, hsa-mir-4729, hsa-mir-548o, hsa-mir-4468, hsa-mir-4756, hsa-mir-4706, hsa-mir-5684, hsa-mir-4483, hsa-mir-4737, hsa-mir-5690, hsa-mir-12131, hsa-mir-548aq, hsa-mir-371b, hsa-mir-6744, hsa-mir-5087, hsa-mir-4772, hsa-mir-3144, hsa-mir-4435-2, hsa-mir-4761, hsa-mir-29b-2, hsa-mir-3190, hsa-mir-4750, hsa-mir-1303, hsa-mir-580, hsa-mir-760,
hsa-mir-4672, hsa-mir-4266, hsa-mir-3688-2, hsa-mir-4726, hsa-mir-7844, hsa-mir-1302-10, hsa-mir-6745, hsa-mir-6715b, hsa-mir-548d-1, hsa-mir-6516, hsa-mir-491, hsa-mir-3680-2, hsa-mir-582, hsa-mir-181b-2, hsa-mir-6724-2, hsa-mir-4522, hsa-mir-3179-4, hsa-mir-3646, hsa-mir-6728, hsa-mir-6863, hsa-mir-3122, hsa-mir-4680, hsa-mir-29c, hsa-mir-4503, hsa-mir-10526,
hsa-mir-502, hsa-mir-3173, hsa-mir-7849, hsa-mir-5000, hsa-mir-4655, hsa-mir-99a, hsa-mir-3619, hsa-mir-4632, hsa-mir-3179-1, hsa-mir-4633, hsa-mir-146b, hsa-mir-5787, hsa-mir-12119, hsa-mir-451a, hsa-mir-4256, hsa-mir-4777, hsa-mir-660, hsa-mir-1305, hsa-mir-4678, hsa-mir-885, hsa-mir-6125, hsa-mir-4667, hsa-mir-320e, hsa-mir-4746, hsa-mir-5702,
hsa-mir-3188, hsa-mir-6077, hsa-mir-10a, hsa-mir-3143, hsa-mir-3132, hsa-mir-6810, hsa-mir-4732, hsa-mir-3184, hsa-mir-606, hsa-mir-5187, hsa-mir-4276, hsa-mir-4718, hsa-mir-3664, hsa-mir-6742, hsa-mir-6861, hsa-mir-4427, hsa-mir-12120, hsa-mir-4489, hsa-mir-4518, hsa-mir-5010, hsa-mir-1976, hsa-mir-9903, hsa-mir-6073, hsa-mir-4796, hsa-mir-7845,
hsa-mir-6721, hsa-mir-532, hsa-mir-5188, hsa-mir-568, hsa-mir-1469, hsa-mir-4420, hsa-mir-613, hsa-mir-361, hsa-mir-641, hsa-mir-6716, hsa-mir-4660, hsa-mir-4484, hsa-mir-603, hsa-mir-548z, hsa-mir-9898, hsa-mir-4257, hsa-mir-4802, hsa-mir-219a-1, hsa-mir-7161, hsa-mir-4285, hsa-mir-7973-2, hsa-mir-6784, hsa-mir-33b, hsa-mir-1302-3, hsa-mir-1281,
hsa-mir-640, hsa-mir-943, hsa-mir-4728, hsa-mir-548aa-2, hsa-mir-500b, hsa-mir-661, hsa-mir-3605, hsa-mir-32, hsa-mir-3941, hsa-mir-941-4, hsa-mir-362, hsa-mir-876, hsa-let-7c, hsa-mir-335, hsa-mir-562, hsa-mir-873, hsa-mir-4793, hsa-mir-129-1, hsa-mir-649, hsa-mir-4665, hsa-mir-198, hsa-mir-589, hsa-mir-607, hsa-mir-941-5, hsa-mir-5194,
hsa-mir-3150b, hsa-mir-6777, hsa-mir-5186, hsa-mir-4312, hsa-mir-2355, hsa-mir-6771, hsa-mir-6853, hsa-mir-922, hsa-let-7a-1, hsa-mir-188, hsa-mir-12136, hsa-mir-1285-2, hsa-mir-10399, hsa-mir-6132, hsa-mir-6734

Level 2: binding at a promoter supported by high-throughput data (174):
hsa-let-7a-2 hsa-let-7a-3 hsa-let-7b hsa-mir-100 hsa-mir-106b hsa-mir-1185-1 hsa-mir-1185-2 hsa-mir-1193 hsa-mir-1197 hsa-mir-1238 hsa-mir-1243 hsa-mir-1248 hsa-mir-1254-1 hsa-mir-126 hsa-mir-127 hsa-mir-1302-5 hsa-mir-1304 hsa-mir-1306 hsa-mir-130b hsa-mir-134 hsa-mir-136 hsa-mir-148b hsa-mir-1539 hsa-mir-154 hsa-mir-15a
hsa-mir-16-1 hsa-mir-1908 hsa-mir-194-1 hsa-mir-21 hsa-mir-215 hsa-mir-2467 hsa-mir-25 hsa-mir-2909 hsa-mir-299 hsa-mir-29a hsa-mir-29b-1 hsa-mir-300 hsa-mir-301b hsa-mir-3064 hsa-mir-3117 hsa-mir-3128 hsa-mir-3130-2 hsa-mir-3134 hsa-mir-3140 hsa-mir-3146 hsa-mir-3157 hsa-mir-3181 hsa-mir-3189 hsa-mir-320a hsa-mir-323a
hsa-mir-323b hsa-mir-329-1 hsa-mir-329-2 hsa-mir-337 hsa-mir-33a hsa-mir-345 hsa-mir-3611 hsa-mir-3613 hsa-mir-3614 hsa-mir-3618 hsa-mir-3651 hsa-mir-3652 hsa-mir-3662 hsa-mir-3680-1 hsa-mir-369 hsa-mir-370 hsa-mir-375 hsa-mir-376a-1 hsa-mir-376a-2 hsa-mir-376b hsa-mir-376c hsa-mir-377 hsa-mir-379 hsa-mir-380 hsa-mir-381
hsa-mir-382 hsa-mir-409 hsa-mir-410 hsa-mir-411 hsa-mir-412 hsa-mir-423 hsa-mir-431 hsa-mir-432 hsa-mir-433 hsa-mir-4428 hsa-mir-4440 hsa-mir-4441 hsa-mir-4451 hsa-mir-4453 hsa-mir-4459 hsa-mir-4485 hsa-mir-4639 hsa-mir-4646 hsa-mir-4651 hsa-mir-4727 hsa-mir-4741 hsa-mir-4748 hsa-mir-4763 hsa-mir-4773-1 hsa-mir-4782
hsa-mir-4804 hsa-mir-483 hsa-mir-485 hsa-mir-486-1 hsa-mir-487a hsa-mir-487b hsa-mir-493 hsa-mir-494 hsa-mir-495 hsa-mir-496 hsa-mir-5009 hsa-mir-5047 hsa-mir-5088 hsa-mir-5094 hsa-mir-539 hsa-mir-541 hsa-mir-543 hsa-mir-544a hsa-mir-554 hsa-mir-5697 hsa-mir-581 hsa-mir-612 hsa-mir-616 hsa-mir-624 hsa-mir-636
hsa-mir-638 hsa-mir-643 hsa-mir-6513 hsa-mir-6514 hsa-mir-654 hsa-mir-655 hsa-mir-656 hsa-mir-664b hsa-mir-665 hsa-mir-668 hsa-mir-6726 hsa-mir-6732 hsa-mir-6741 hsa-mir-6749 hsa-mir-6750 hsa-mir-6758 hsa-mir-6766 hsa-mir-6775 hsa-mir-6783 hsa-mir-6787 hsa-mir-6791 hsa-mir-6793 hsa-mir-6798 hsa-mir-6799 hsa-mir-6802
hsa-mir-6803 hsa-mir-6804 hsa-mir-6825 hsa-mir-6833 hsa-mir-6835 hsa-mir-6840 hsa-mir-6843 hsa-mir-6848 hsa-mir-6849 hsa-mir-6859-3 hsa-mir-6870 hsa-mir-6883 hsa-mir-758 hsa-mir-761 hsa-mir-770 hsa-mir-7855 hsa-mir-7976 hsa-mir-8072 hsa-mir-8081 hsa-mir-8082 hsa-mir-889 hsa-mir-93 hsa-mir-939 hsa-mir-95

Transcription factor: CEBPD (CCAAT enhancer binding protein delta)
